dihydropyrimidinase deficiency
Homo sapiens, Rat Genome Database disease ontology annotations

A pyrimidine metabolic disorder characterized by a defect in the degradation of uracil and thymine resulting in elevated levels of 5,6-dihydrouracil and 5,6-dihydrothymine in urine that has material basis in homozygous or compound heterozygous mutation in the DPYS gene on chromosome 8q22.3.

Identifier: DOID:0111629
Synonyms: DIHYDROPYRIMIDINURIA; DPH deficiency; DPYSD; DPYS deficiency; DPYS-RELATED CONDITION; DPYS-RELATED DISORDERS
Parent terms: is a autosomal recessive disease; is a pyrimidine metabolic disorder
Evidence codes: EXP inferred from experiment; IAGP association of genotype and phenotype

Genes annotated directly (1):
- DPYS (dihydropyrimidinase): EXP from CTD; IAGP from ClinVar; IAGP from OMIM; 5 more
